Relations of Homo sapiens FANCE in curated interaction databases, through Pathway Commons

FANCE interacts with BRCA1 (IntAct/BioGRID) [PMID 29656893]; BRCA2 (BioGRID/HPRD) [PMID 15199141]; CDK1 (HPRD) [PMID 15082718]; CENPS (BioGRID) [PMID 20347428]; CENPX (BioGRID) [PMID 20347428]; CHEK1 (BioGRID) [PMID 17296736]; CTBP1 (BioGRID) [PMID 23303816]; CTNNB1 (BioGRID) [PMID 24469828]; ELAVL1 (BioGRID) [PMID 19322201]; ENPP1 (IntAct/BioGRID) [PMID 28514442, 33961781]; ERH (IntAct/BioGRID) [PMID 20360068]; FAAP100 (BioGRID) [PMID 22343915]; FAAP20 (IntAct/DIP/BioGRID) [PMID 22266823, 22343915]; FANCA (BIND/IntAct/DIP/BioGRID/HPRD) [PMID 11157805, 12093742, 12239156, 12724401, 12973351, 15082718 and 10 more]; FANCB (BioGRID) [PMID 27986371]; FANCC (BIND/IntAct/DIP/BioGRID/HPRD) [PMID 11157805, 12093742, 12239156, 12649160, 14625294, 15082718 and 11 more]; FANCD2 (IntAct/BioGRID/HPRD) [PMID 12093742, 12649160, 15115758, 16127171, 16513431, 17308347 and 4 more]; FANCF (IntAct/BioGRID/HPRD) [PMID 12093742, 12239156, 15082718, 15262960, 16127171, 17082180 and 3 more]; FANCG (BIND/IntAct/BioGRID/HPRD) [PMID 11157805, 12093742, 12239156, 15082718, 15262960, 24451376]; FANCM (IntAct/BioGRID) [PMID 16116422, 16116434, 17289582, 18285517, 20064461, 20347428 and 2 more]; GNA13 (IntAct/BioGRID) [PMID 28514442]; GNPAT (IntAct/BioGRID) [PMID 28514442]; GPC1 (IntAct/BioGRID) [PMID 28514442, 33961781]; HES1 (BioGRID/HPRD) [PMID 18550849, 19321451, 26277624]; HSP90B1 (HPRD) [PMID 15082718].
FANCE interacts with PCNA (BioGRID) [PMID 20937699]; PI4K2A (IntAct/BioGRID) [PMID 28514442]; RAB21 (IntAct/BioGRID) [PMID 28514442, 33961781]; SLC45A3 (BioGRID) [PMID 33961781]; STAT1 (BioGRID) [PMID 26277624].
FANCE is in a complex with BLM (CORUM) [PMID 12724401, 12973351]; FAAP100 (IntAct/CORUM) [PMID 12724401, 14681455, 15502827, 17396147, 19965384, 22343915 and 3 more]; FAAP20 (IntAct) [PMID 14681455, 19965384, 22343915, 24773018, 24910428, 31666700]; FAAP24 (CORUM) [PMID 17396147]; FANCA (IntAct/CORUM) [PMID 12093742, 12724401, 12973351, 14681455, 15082718, 15502827 and 8 more]; FANCB (IntAct/CORUM) [PMID 12724401, 14681455, 15502827, 16116422, 16116434, 17396147 and 5 more]; FANCC (IntAct/CORUM) [PMID 12093742, 12724401, 12973351, 14681455, 15082718, 15502827 and 8 more]; FANCF (IntAct/CORUM) [PMID 12093742, 12724401, 12973351, 14681455, 15082718, 15502827 and 8 more]; FANCG (IntAct/CORUM) [PMID 12093742, 12724401, 12973351, 14681455, 15082718, 15502827 and 8 more]; FANCL (IntAct/CORUM) [PMID 12724401, 12973351, 14681455, 15502827, 16116422, 17396147 and 5 more]; FANCM (CORUM) [PMID 15502827, 16116422, 16116434, 17396147]; MLH1 (CORUM) [PMID 12724401]; RMI1 (CORUM) [PMID 12724401]; RPA1 (CORUM) [PMID 12724401, 12973351]; RPA2 (CORUM) [PMID 12724401, 12973351]; RPA3 (CORUM) [PMID 12724401, 12973351]; TOP3A (CORUM) [PMID 12724401, 12973351].